Organism: Caenorhabditis elegans
Source: Gene Ontology annotations
Aspect: molecular function
Evidence codes: NAS non-traceable author statement

Complexes and other annotated entities (1):
- Calcineurin-Calmodulin complex: enables, NAS PMID:12221132

Further genes annotated to more specific terms (2):
- fem-2 (Protein phosphatase fem-2)
- tax-6

GO term: calcium-dependent protein serine/threonine phosphatase activity
Catalysis of the reactions: protein serine phosphate + H2O = protein serine + phosphate; and protein threonine phosphate + H2O = protein threonine + phosphate. These reactions require the presence of calcium ions.
Identifier: GO:0004723
Synonyms: calcium-dependent protein serine/threonine phosphatase, intrinsic catalyst activity
Parent terms: is a protein serine/threonine phosphatase activity
Child terms with annotated genes: calmodulin-dependent protein phosphatase activity (2)
